Gene list: BL2463 (TGS1)
Species: Homo sapiens
Database: Harmonizome dataset NURSA Protein Complexes
Set type: protein complex
Association: protein-protein complex associations by identification of protein in complex recovered using IP-MS
Measurement: protein complex by immuno-precipitation followed by mass spectrometry

Genes (226):
RPS3A, DIAPH1, BRF1, DDX50, KPNA1, HRNR, MDC1, PRKDC, TRIP13, HCFC2, RUVBL2, RBBP8, TBL1XR1, API5, TP53BP1, H2BC1, SNRPD1, PARP1, MSH2, BEND3, NUMA1, ANLN, TMPO, EEF1A1, RPL34,
TBC1D5, DIDO1, RPL7, RFC4, HSPA6, SNRPE, SNRPB2, POLDIP3, GAPDH, PLIN3, LMNA, TGS1, RFC5, RPS8, MYH11, IGFBP3, RPL7A, RPL19, UBXN2B, DSG1, DDX17, GTF2I, RFX3, RPL27, TARBP1,
ENO1, LYZ, FASN, DNAH6, HCFC1, KIF2C, TBL1Y, TUBB7P, UBA52, PCBP2, GTF3C1, RUVBL1, B3GLCT, RPS14, RFX1, IPO5, KIAA1217, KANSL2, KANSL1, ACTG1, DYNC1H1, TUBB4B, HSPA1L, DNAJC9, NDRG1,
SEC16A, UBR5, WDR82, CXXC1, RPLP2, KIF5C, DDX27, TUBB6, HSPA2, ACTB, EIF4A2, BAP1, HSPA8, PRDX4, ASXL2, HSP90AB1, ANXA2, U2AF1, RBMXL1, FRYL, SNRNP200, WASL, HSPA5, CPSF7, DHX15,
TUBA3E, DDX5, SETD1B, USP39, PLOD1, RPS6, HDAC3, H2BC10, GATAD2B, FLG2, TOX4, CCT2, RPL10A, WDHD1, SFPQ, PCBP1, ALYREF, ASXL1, EFR3B, MTA3, MAP2K7, RPL18, JUP, KIF23, HDAC2,
DMD, DCD, ASH2L, HSPB1, SNRPA, TBC1D20, ACTL6A, MTA2, DDX52, PDCD10, ELAVL1, MTMR3, RFC2, SMC3, HNRNPM, PRDX6, H4C16, AHNAK, HSPA1B, SLTM, TOE1, HDLBP, TOP2A, BOD1L1, ZBTB2,
HDAC1, CHCHD1, RPLP0, TRIM28, NCOR1, TUBB2A, RFWD3, RPA1, NAT10, EIF4A3, H2AC18, VIM, HNRNPU, HNRNPD, RPS4Y1, CHSY3, H2AC8, TUBA1C, LRP5, PCBP3, UBE2N, HNRNPC, PPIB, DDB1, TRMT1,
ANKLE2, CHD4, RACGAP1, EEF1A2, ACTC1, TUBB3, PABPC4, DDX39A, DLAT, RPL3, CSTA, PUF60, CKAP5, CCT7, OGT, TUBB, TUBA1B, TARDBP, S100A9, FBL, SNRPD2, FLG, RIF1, HNRNPH2, SNRPA1,
RPL23A, DSP, SMARCA4, DMAP1, SEPTIN9, LSM11, RBBP5, HNRNPAB, CRYZ, CCAR2, HSPA9, HLTF, ZNF639, WDR5, ACTG2, HNRNPR, MATR3, DDX46, PRDX1, SETD1A, CLTC, PPP1CB, HNRNPK, RPL22, HSP90AA1,
RPL23
